Organism: Danio rerio
Source: Gene Ontology annotations
Aspect: cellular component
Evidence codes: IBA biological aspect of ancestor

Genes annotated directly (2):
- vcp (valosin containing protein): part of, IBA
- afg2b: part of, IBA

GO term: VCP-NPL4-UFD1 AAA ATPase complex
A multiprotein ATPase complex required for the efficient dislocation of ER-lumenal degradation substrates, and their subsequent proteolysis by the proteasome. In budding yeast, this complex includes Cdc48p, Npl4p and Ufd1p proteins. In mammals, this complex includes a hexamer of VCP/p97 (a cytosolic ATPase) and trimers of each of its cofactors UFD1L and NPL4 (NPLOC4) (e.g. a 6:3:3 stoichiometry).
Identifier: GO:0034098
Synonyms: p97-Ufd1-Npl4 complex
Parent terms: is a membrane protein complex; is a endoplasmic reticulum protein-containing complex; part of endoplasmic reticulum membrane
